Relations of Homo sapiens GRIN2B in MSigDB transcription factor motif sets, through Pathway Commons

GRIN2B has its expression controlled by AHR; ATF6; CEBPA; CEBPG; CRX; DBP; E4F1; ETV4; FOXJ2; FOXN1; FOXO4; GABPA; GABPB2; GATA1; LEF1; LMO2; MAX; MAZ; MECOM; MEF2A; MSX1; MYC; NR1H4; NR3C1; NRF1.
GRIN2B has its expression controlled by PAX4; PITX2; POU6F1; REPIN1; RREB1; SP1; SP3; SPI1; SRY; STAT1; STAT4; STAT5A; STAT6; TBP; TCF12; TCF3; TFAP4; YY1; ZBTB14; ZHX2.